MLN8054
Homo sapiens, KEA3, KinomeScan library

Content: kinases bound by a drug in KINOMEscan assays

Kinases bound (96):
- ABL1 (ABL proto-oncogene 1, non-receptor tyrosine kinase)
- ABL2 (ABL proto-oncogene 2, non-receptor tyrosine kinase)
- ALK (ALK receptor tyrosine kinase)
- AMPK
- AURKA (aurora kinase A)
- AURKB (aurora kinase B)
- AURKC (aurora kinase C)
- AXL (AXL receptor tyrosine kinase)
- BLK (BLK proto-oncogene, Src family tyrosine kinase)
- BMPR1B (bone morphogenetic protein receptor type 1B)
- BMX (BMX non-receptor tyrosine kinase)
- BTK (Bruton tyrosine kinase)
- CIT (citron rho-interacting serine/threonine kinase)
- CLK2 (CDC like kinase 2)
- CLK3 (CDC like kinase 3)
- CSF1R (colony stimulating factor 1 receptor)
- CSK (C-terminal Src kinase)
- CSNK2A1 (casein kinase 2 alpha 1)
- CSNK2A2 (casein kinase 2 alpha 2)
- DAPK1 (death associated protein kinase 1)
- DAPK2 (death associated protein kinase 2)
- DDR1 (discoidin domain receptor tyrosine kinase 1)
- DDR2 (discoidin domain receptor tyrosine kinase 2)
- EGFR (epidermal growth factor receptor)
- EPHA1 (EPH receptor A1)
- EPHA2 (EPH receptor A2)
- EPHA3 (EPH receptor A3)
- EPHA4 (EPH receptor A4)
- EPHA5 (EPH receptor A5)
- EPHA6 (EPH receptor A6)
- EPHA7 (EPH receptor A7)
- EPHB1 (EPH receptor B1)
- EPHB2 (EPH receptor B2)
- EPHB3 (EPH receptor B3)
- EPHB4 (EPH receptor B4)
- EPHB6 (EPH receptor B6)
- FER (FER tyrosine kinase)
- FGFR1 (fibroblast growth factor receptor 1)
- FGFR2 (fibroblast growth factor receptor 2)
- FGFR3 (fibroblast growth factor receptor 3)
- FGR (FGR proto-oncogene, Src family tyrosine kinase)
- FLT4 (fms related receptor tyrosine kinase 4)
- FYN (FYN proto-oncogene, Src family tyrosine kinase)
- GAK (cyclin G associated kinase)
- GRK7 (G protein-coupled receptor kinase 7)
- HCK (HCK proto-oncogene, Src family tyrosine kinase)
- HIPK1 (homeodomain interacting protein kinase 1)
- HIPK4 (homeodomain interacting protein kinase 4)
- IRAK3 (interleukin 1 receptor associated kinase 3)
- KC1G1
- LCK (LCK proto-oncogene, Src family tyrosine kinase)
- LYN (LYN proto-oncogene, Src family tyrosine kinase)
- MAP3K4 (mitogen-activated protein kinase kinase kinase 4)
- MERTK (MER proto-oncogene, tyrosine kinase)
- MET (MET proto-oncogene, receptor tyrosine kinase)
- NEK5 (NIMA related kinase 5)
- NTRK1 (neurotrophic receptor tyrosine kinase 1)
- NTRK2 (neurotrophic receptor tyrosine kinase 2)
- PDPK1 (3-phosphoinositide dependent protein kinase 1)
- PGFRB
- PI42C
- PIK3C2G (phosphatidylinositol-4-phosphate 3-kinase catalytic subunit type 2 gamma)
- PIK3CA (phosphatidylinositol-4,5-bisphosphate 3-kinase catalytic subunit alpha)
- PIM2 (Pim-2 proto-oncogene, serine/threonine kinase)
- PIM3 (Pim-3 proto-oncogene, serine/threonine kinase)
- PIP5K1C (phosphatidylinositol-4-phosphate 5-kinase type 1 gamma)
- PKAC
- PLK2 (polo like kinase 2)
- PLK3 (polo like kinase 3)
- PLK4 (polo like kinase 4)
- PTK2 (protein tyrosine kinase 2)
- PTK2B (protein tyrosine kinase 2 beta)
- ROS1 (ROS proto-oncogene 1, receptor tyrosine kinase)
- RPS6KA1 (ribosomal protein S6 kinase A1)
- RPS6KA3 (ribosomal protein S6 kinase A3)
- RPS6KA6 (ribosomal protein S6 kinase A6)
- SIK1 (salt inducible kinase 1)
- SIK2 (salt inducible kinase 2)
- SRC (SRC proto-oncogene, non-receptor tyrosine kinase)
- STK10 (serine/threonine kinase 10)
- STK16 (serine/threonine kinase 16)
- STK17A (serine/threonine kinase 17a)
- STK17B (serine/threonine kinase 17b)
- STK3 (serine/threonine kinase 3)
- STK32B (serine/threonine kinase 32B)
- STK32C (serine/threonine kinase 32C)
- TEC (tec protein tyrosine kinase)
- TEK (TEK receptor tyrosine kinase)
- TIE1 (tyrosine kinase with immunoglobulin like and EGF like domains 1)
- TNK1 (tyrosine kinase non receptor 1)
- TNK2 (tyrosine kinase non receptor 2)
- TXK (TXK tyrosine kinase)
- TYRO3 (TYRO3 protein tyrosine kinase)
- ULK1 (unc-51 like autophagy activating kinase 1)
- VGFR1
- YES1 (YES proto-oncogene 1, Src family tyrosine kinase)
